# B Cell Zone Reticular Cell, lymph node

Organism: Homo sapiens
Source: Human Reference Atlas ASCT+B tables
Organ: lymph node
References: Willard-Mack CL. Normal structure, function, and histology of lymph nodes. Toxicol Pathol. 2006;345:409-24. https://doi.org/10.1080/01926230600867727. PMID: 17067937.; https://doi.org/10.1080/01926230600867727

Gene markers (2):
CXCL12, TNFSF11

Protein markers (6):
- CD31-
- CXCL12+
- Desmin+
- Podoplanin+
- Smooth Muscle Actin+
- Vimentin+

Located in: Dark Zone
